neurodevelopmental disorder with ataxia and brain abnormalities
Xenopus tropicalis, Alliance of Genome Resources disease annotations

A mitochondrial metabolism disease characterized by developmental delay, microcephaly, facial dysmorphism, epilepsy, spasticity, cerebellar ataxia and nystagmus, sensorineural hearing loss, optic atrophy, and bulbar dysfunction with neonatal/infantile onset that has material basis in homozygous mutation in the PTPMT1 gene on chromosome 11p11.

Identifier: DOID:0070808
Synonyms: NEDAXBA
Parent terms: is a autosomal recessive disease; is a microcephaly; is a epilepsy; is a mitochondrial metabolism disease; is a Facies; is a Neurodevelopmental Disorders; is a Ataxia
Evidence codes: IEA electronic annotation

Associated genes (1):
- ptpmt1 (protein tyrosine phosphatase, mitochondrial 1): implicated via orthology, IEA based on PTPMT1 (Hsa)
